Organism: Homo sapiens
Source: KEA3, PhosphoNetworks.rawKSI library
Content: substrates found on protein microarrays (PhosphoNetworks)

Substrates (45):
ANKS1A BMX SSBP4 TRIM26 CSRP3 RBM17 RAG2 CREM CD99L2 BATF3 MT-CO1 RAD23B BFAR ASAP3 EIF4H CTTN PPP2R5D E2F7 HIF1A ANKRD1 PLK1 EVX1 PCBP2 POLR1C RBPMS
HCLS1 LZTS1 NUP35 ZNF280D POLA2 RBM12 CPTP KHDC4 PPP1R13L CSTF2T POU6F1 SRA1 CDC25A GPBP1L1 LIN52 KIZ ZNF485 GOT1 NOL7 ATF6

Kinase: MAPK11 (mitogen-activated protein kinase 11)
